Organism: Homo sapiens
Source: Enrichr library BioPlex 2017
Set type: proteins that physically interact with the named protein or belong to its complex
Resource: http://bioplex.hms.harvard.edu/

Genes (20):
- CNPPD1 (cyclin Pas1/PHO80 domain containing 1)
- SIL1 (SIL1 nucleotide exchange factor)
- NCR3LG1 (natural killer cell cytotoxicity receptor 3 ligand 1)
- P2RX1 (purinergic receptor P2X 1)
- TPP1 (tripeptidyl peptidase 1)
- EDEM2 (ER degradation enhancing alpha-mannosidase like protein 2)
- TOR3A (torsin family 3 member A)
- SCN3B (sodium voltage-gated channel beta subunit 3)
- SLC15A1 (solute carrier family 15 member 1)
- SLC39A4 (solute carrier family 39 member 4)
- GXYLT1 (glucoside xylosyltransferase 1)
- UST (uronyl 2-sulfotransferase)
- FAM8A1 (family with sequence similarity 8 member A1)
- IRGC (immunity related GTPase cinema)
- SYCE3 (synaptonemal complex central element protein 3)
- BZW2 (basic leucine zipper and W2 domains 2)
- IFNA8 (interferon alpha 8)
- TBC1D25 (TBC1 domain family member 25)
- SLC4A8 (solute carrier family 4 member 8)
- AMIGO3 (adhesion molecule with Ig like domain 3)

Gene set: OMA1
